Organism: Rattus norvegicus
Source: Rat Genome Database disease ontology annotations
Evidence codes: ISO sequence orthology

Genes annotated directly (1):
- Ror2 (receptor tyrosine kinase-like orphan receptor 2): ISO from OMIM; ISO from ClinVar PMID:10932186; ISO from CTD PMID:12815588; 5 more

Disease: brachydactyly type B1
A brachydactyly characterized by short middle phalanges, rudimentary or absent terminal phalanges and nail aplasia that has material basis in heterozygous mutation in the ROR2 gene on chromosome 9q22.
Identifier: DOID:0110969
Synonyms: BDB; BDB1; brachydactyly, type B
Parent terms: is a brachydactyly; is a genetic disease
